invasive ductal carcinoma
Danio rerio, Alliance of Genome Resources disease annotations

A breast ductal carcinoma that is characterized by infiltration into the fibrous or fatty tissue of the breast outside of the duct where it originated.

Identifier: DOID:3008
Synonyms: ductal adenocarcinoma; infiltrating ductal carcinoma of breast; infiltrating duct carcinoma; infiltrating duct carcinoma of breast; infiltrating duct carcinomas; invasive breast ductal carcinoma
Parent terms: is a breast ductal carcinoma
Evidence codes: IEA electronic annotation

Associated genes (71):
- abcb4 (ATP binding cassette subfamily B member 4): implicated via orthology, IEA based on ABCB1 (Hsa)
- adam28 (ADAM metallopeptidase domain 28): implicated via orthology, IEA based on ADAM28 (Hsa)
- adgrb1a (adhesion G protein-coupled receptor B1a): marker via orthology, IEA based on ADGRB1 (Hsa)
- adgrb1b (adhesion G protein-coupled receptor B1b): marker via orthology, IEA based on ADGRB1 (Hsa)
- akt1 (AKT serine/threonine kinase 1): implicated via orthology, IEA based on AKT1 (Hsa)
- anxa1a (annexin A1a): marker via orthology, IEA based on ANXA1 (Hsa)
- anxa1b (annexin A1b): marker via orthology, IEA based on ANXA1 (Hsa)
- anxa1c (annexin A1c): marker via orthology, IEA based on ANXA1 (Hsa)
- anxa1d (annexin A1d): marker via orthology, IEA based on ANXA1 (Hsa)
- anxa2a (annexin A2a): marker via orthology, IEA based on ANXA2 (Hsa)
- anxa2b (annexin A2b): marker via orthology, IEA based on ANXA2 (Hsa)
- ar (androgen receptor): marker via orthology, IEA based on AR (Hsa)
- areg (amphiregulin): marker via orthology, IEA based on AREG (Hsa)
- arpc2 (actin related protein 2/3 complex, subunit 2): marker via orthology, IEA based on ARPC2 (Hsa)
- aurka (aurora kinase A): marker via orthology, IEA based on AURKA (Hsa)
- brms1 (BRMS1 transcriptional repressor and anoikis regulator): marker via orthology, IEA based on BRMS1 (Hsa)
- cav1 (caveolin 1): implicated via orthology, IEA based on CAV1 (Hsa)
- ccl35.1 (chemokine (C-C motif) ligand 35, duplicate 1): marker via orthology, IEA based on CCL5 (Hsa)
- ccl35.2 (chemokine (C-C motif) ligand 35, duplicate 2): marker via orthology, IEA based on CCL5 (Hsa)
- ccnd3 (cyclin D3): marker via orthology, IEA based on CCND3 (Hsa)
- cd44a (CD44 molecule (IN blood group) a): marker via orthology, IEA based on CD44 (Hsa)
- cd44b (CD44 molecule (IN blood group) b): marker via orthology, IEA based on CD44 (Hsa)
- cdkn2 (cyclin dependent kinase inhibitor 2): implicated via orthology, IEA based on CDKN2A (Hsa)
- clu (clusterin): marker via orthology, IEA based on CLU (Hsa)
- crkl (CRK like proto-oncogene, adaptor protein): marker via orthology, IEA based on CRKL (Hsa)
- csnk1e (casein kinase 1, epsilon): implicated via orthology, IEA based on CSNK1E (Hsa)
- dlg1a (discs large MAGUK scaffold protein 1a): implicated via orthology, IEA based on DLG1 (Hsa)
- dlg1b (discs large MAGUK scaffold protein 1b): implicated via orthology, IEA based on DLG1 (Hsa)
- ebag9 (estrogen receptor binding site associated antigen 9): marker via orthology, IEA based on EBAG9 (Hsa)
- ezh2 (enhancer of zeste 2 polycomb repressive complex 2 subunit): marker via orthology, IEA based on EZH2 (Hsa)
- fgd1 (FYVE, RhoGEF and PH domain containing 1): marker via orthology, IEA based on FGD1 (Hsa)
- fhit (fragile histidine triad diadenosine triphosphatase): implicated via orthology, IEA based on FHIT (Hsa)
- foxc1a (forkhead box C1a): marker via orthology, IEA based on FOXC1 (Hsa)
- foxc1b (forkhead box C1b): marker via orthology, IEA based on FOXC1 (Hsa)
- hif1aa (hypoxia inducible factor 1 subunit alpha a): marker via orthology, IEA based on HIF1A (Hsa)
- hif1ab (hypoxia inducible factor 1 subunit alpha b): marker via orthology, IEA based on HIF1A (Hsa)
- hoxb7a (homeobox B7a): marker via orthology, IEA based on HOXB7 (Hsa)
- hsd17b1 (hydroxysteroid 17-beta dehydrogenase 1): marker via orthology, IEA based on HSD17B1 (Hsa)
- il13 (interleukin 13): marker via orthology, IEA based on IL13 (Hsa)
- inha (inhibin subunit alpha): marker via orthology, IEA based on INHA (Hsa)
- jupa (junction plakoglobin a): marker via orthology, IEA based on JUP (Hsa)
- jupb (junction plakoglobin b): marker via orthology, IEA based on JUP (Hsa)
- kiss1 (KiSS-1 metastasis suppressor): marker via orthology, IEA based on KISS1 (Hsa)
- kita (KIT proto-oncogene, receptor tyrosine kinase a): marker via orthology, IEA based on KIT (Hsa)
- kitb (KIT proto-oncogene, receptor tyrosine kinase b): marker via orthology, IEA based on KIT (Hsa)
- map2k4a (mitogen-activated protein kinase kinase 4a): marker via orthology, IEA based on MAP2K4 (Hsa)
- map2k4b (mitogen-activated protein kinase kinase 4b): marker via orthology, IEA based on MAP2K4 (Hsa)
- met (MET proto-oncogene, receptor tyrosine kinase): marker via orthology, IEA based on MET (Hsa)
- mier3a (mesoderm induction early response 1, family member 3 a): marker via orthology, IEA based on MIER3 (Hsa)
- mier3b (mesoderm induction early response 1, family member 3 b): marker via orthology, IEA based on MIER3 (Hsa)
- mmp13a.1 (matrix metallopeptidase 13a, tandem duplicate 1): marker via orthology, IEA based on MMP13 (Hsa)
- mmp13b (matrix metallopeptidase 13b): marker via orthology, IEA based on MMP13 (Hsa)
- ncoa4 (nuclear receptor coactivator 4): marker via orthology, IEA based on NCOA4 (Hsa)
- nefla (neurofilament light chain a): implicated via orthology, IEA based on NEFL (Hsa)
- neflb (neurofilament light chain b): implicated via orthology, IEA based on NEFL (Hsa)
- ntrk3a (neurotrophic tyrosine kinase, receptor, type 3a): marker via orthology, IEA based on NTRK3 (Hsa)
- ntrk3b (neurotrophic tyrosine kinase, receptor, type 3b): marker via orthology, IEA based on NTRK3 (Hsa)
- pcna (proliferating cell nuclear antigen): marker via orthology, IEA based on PCNA (Hsa)
- prkci (protein kinase C, iota): marker via orthology, IEA based on PRKCI (Hsa)
- rad50 (RAD50 homolog, double strand break repair protein): marker via orthology, IEA based on RAD50 (Hsa)
- runx3 (RUNX family transcription factor 3): implicated via orthology, IEA based on RUNX3 (Hsa)
- socs1a (suppressor of cytokine signaling 1a): marker via orthology, IEA based on SOCS1 (Hsa)
- socs1b (suppressor of cytokine signaling 1b): marker via orthology, IEA based on SOCS1 (Hsa)
- socs2 (suppressor of cytokine signaling 2): marker via orthology, IEA based on SOCS2 (Hsa)
- socs3a (suppressor of cytokine signaling 3a): marker via orthology, IEA based on SOCS3 (Hsa)
- socs3b (suppressor of cytokine signaling 3b): marker via orthology, IEA based on SOCS3 (Hsa)
- tmbim6 (transmembrane BAX inhibitor motif containing 6): marker via orthology, IEA based on Tmbim6 (Rno)
- ubr5 (ubiquitin protein ligase E3 component n-recognin 5): implicated via orthology, IEA based on UBR5 (Hsa)
- vegfc (vascular endothelial growth factor c): marker via orthology, IEA based on VEGFC (Hsa)
- wif1 (wnt inhibitory factor 1): marker via orthology, IEA based on WIF1 (Hsa)
- xrcc1 (X-ray repair complementing 1): implicated via orthology, IEA based on XRCC1 (Hsa)
